GO0030514 negative regulation of bmp signaling pathway
Mus musculus, miEAA, miRWalk GO mature

microRNAs (31):
mmu-miR-103-3p, mmu-miR-107-3p, mmu-miR-122-5p, mmu-miR-124-3p, mmu-miR-134-5p, mmu-miR-146a-5p, mmu-miR-149-5p, mmu-miR-15a-5p, mmu-miR-17-5p, mmu-miR-181a-5p, mmu-miR-19b-3p, mmu-miR-210-3p, mmu-miR-26a-5p, mmu-miR-290a-3p, mmu-miR-291a-3p, mmu-miR-292a-3p, mmu-miR-293-3p, mmu-miR-294-3p, mmu-miR-295-3p, mmu-miR-296-5p, mmu-miR-297a-5p, mmu-miR-301b-3p, mmu-miR-30e-5p, mmu-miR-340-5p, mmu-miR-34a-5p,
mmu-miR-34b-5p, mmu-miR-362-5p, mmu-miR-451a, mmu-miR-470-5p, mmu-miR-7b-5p, mmu-miR-9-5p
